# HP_BIRD_LIKE_FACIES

Organism: Homo sapiens
Source: MSigDB 2026.2.Hs, Human Phenotype Ontology

Bird-like facies

Members (18):
- GTF2H5 (general transcription factor IIH subunit 5)
- CARS1 (cysteinyl-tRNA synthetase 1)
- LMNA (lamin A/C)
- GTF2E2 (general transcription factor IIE subunit 2)
- AARS1 (alanyl-tRNA synthetase 1)
- ZMPSTE24 (zinc metallopeptidase STE24)
- RNF113A (ring finger protein 113A)
- WRN (WRN RecQ like helicase)
- POLD1 (DNA polymerase delta 1, catalytic subunit)
- TARS1 (threonyl-tRNA synthetase 1)
- DBR1 (debranching RNA lariats 1)
- LIG4 (DNA ligase 4)
- WNT10A (Wnt family member 10A)
- ERCC3 (ERCC excision repair 3, TFIIH core complex helicase subunit)
- MPLKIP (M-phase specific PLK1 interacting protein)
- RAD50 (RAD50 double strand break repair protein)
- NHEJ1 (non-homologous end joining factor 1)
- ERCC2 (ERCC excision repair 2, TFIIH core complex helicase subunit)

Exact source: HP:0000320
